# hepatico-cardiac vein

Organism: Mus musculus
Source: Alliance of Genome Resources curated wild-type expression
Aspect: anatomical structure

Genes expressed here (2):
- Adam8 (a disintegrin and metallopeptidase domain 8): (TS22, RNA in situ) PMID:15580619
- Myh11 (myosin, heavy polypeptide 11, smooth muscle): (TS23, immunohistochemistry) PMID:17183527

Identifier: EMAPA:18252
Parent terms: is a vein
